# histone octamer slider activity

Organism: Nakaseomyces glabratus CBS 138
Source: Gene Ontology annotations
Aspect: molecular function
Evidence codes: IEA electronic annotation

A chromatin remodeler activity that slides core histone octamers along chromosomal DNA.

Genes annotated directly (1):
- STH1 (RSC chromatin remodeling complex ATPase subunit STH1): enables, IEA

Identifier: GO:0140751
Synonyms: histone octamer sliding activity
Parent terms: is a ATP-dependent chromatin remodeler activity
